Organism: Caenorhabditis elegans
Source: Gene Ontology annotations
Aspect: biological process
Evidence codes: IBA biological aspect of ancestor; IEA electronic annotation

Genes annotated directly (1):
- C54E4.5: involved in, IEA; IBA

GO term: inositol catabolic process
The chemical reactions and pathways resulting in the breakdown of inositol, 1,2,3,4,5,6-cyclohexanehexol, a growth factor for animals and microorganisms.
Identifier: GO:0019310
Synonyms: inositol breakdown; inositol catabolism; inositol degradation; vitamin Bh catabolic process; vitamin Bh catabolism
Parent terms: is a inositol metabolic process; is a polyol catabolic process
